Gene set: upper rhombic lip
Species: Danio rerio
Database: FishEnrichr library Phenotype GeneRIF Predicted zscore
Set type: genes predicted for the term from their co-expression with genes already linked to it

Genes (74):
ajuba, akt2, alcamb, amotl2a, angptl2b, cemip2, cers2b, cldn5a, col18a1a, col4a5, cxadr, dag1, dlc, dld, en2a, enc3, epha4a, ephb4a, ephb4b, etv4, ewsr1a, fbl, fbn3, fgfr1a, flncb,
fn1a, foxa2, frem1b, fzd2, fzd7a, fzd7b, gatm, gli2a, gli2b, gpc4, greb1, hoxd4a, id1, igf2bp1, jam3b, kdm2aa, krt8, lama1, lama5, lamb1a, lfng, mdka, mmp15b, myh10, notch3,
pard6gb, pes1, plod1a, plxnb2a.1, ptch2, qkia, rab11a, rock2a, sae1, sdc2, sec31a, serpinh1b, smad1, smarca4a, smo, tbx2b, tfap2a, vangl2, vclb, wls, wnt5b, yap1, ybx1, zeb1b
